Organism: Arabidopsis thaliana
Source: Gene Ontology annotations
Aspect: biological process
Evidence codes: EXP inferred from experiment; IMP mutant phenotype

Genes annotated directly (2):
- RIC3 (ROP-interactive CRIB motif-containing protein 3): acts upstream of or within, IMP PMID:15824136
- RALFL8 (ralf-like 8): involved in, EXP PMID:31004454

GO term: positive regulation of cytosolic calcium ion concentration
Any process that increases the concentration of calcium ions in the cytosol.
Identifier: GO:0007204
Synonyms: cytosolic calcium ion concentration elevation; elevation of calcium ion concentration in cytosol; elevation of cytosolic calcium ion concentration
Parent terms: is a regulation of biological quality
